Organism: Homo sapiens
Source: miEAA, GO Annotations indirect mature

microRNAs (19):
- hsa-miR-190a-3p
- hsa-miR-205-5p
- hsa-miR-9-3p
- hsa-miR-1248
- hsa-miR-215-5p
- hsa-miR-329-3p
- hsa-miR-1237-3p
- hsa-miR-6868-3p
- hsa-miR-5011-5p
- hsa-miR-192-5p
- hsa-miR-4789-3p
- hsa-miR-4789-5p
- hsa-miR-8485
- hsa-miR-6734-3p
- hsa-miR-362-3p
- hsa-miR-603
- hsa-miR-3941
- hsa-miR-3667-3p
- hsa-miR-335-5p

microRNA set: lactosylceramide biosynthetic process (GO:0001572)
